Organism: Drosophila melanogaster
Source: FlyBase gene groups

Members (8):
CG16717 dnc Pde11 Pde1c Pde6 Pde8 Pde9 pn

Gene group: Cyclic-nucleotide phosphodiesterases (CNPD)
Identifier: FBgg0001393
Parent terms: subgroup of Phosphoric diester hydrolases (PDH)
